microRNA set: maintenance of gastrointestinal epithelium (GO:0030277)
Species: Homo sapiens
Database: miEAA, GO Annotations indirect mature

microRNAs (101):
- hsa-miR-26b-5p
- hsa-miR-335-5p
- hsa-miR-374a-5p
- hsa-miR-6769b-3p
- hsa-miR-320a-3p
- hsa-miR-6499-3p
- hsa-miR-3183
- hsa-miR-6852-5p
- hsa-miR-138-2-3p
- hsa-miR-5006-3p
- hsa-miR-3180-5p
- hsa-miR-26b-3p
- hsa-miR-579-3p
- hsa-miR-148b-3p
- hsa-miR-6832-3p
- hsa-miR-4729
- hsa-miR-939-3p
- hsa-miR-6742-3p
- hsa-miR-6741-3p
- hsa-miR-378a-5p
- hsa-miR-122-5p
- hsa-miR-6890-3p
- hsa-miR-197-3p
- hsa-miR-128-3p
- hsa-miR-374b-5p
- hsa-miR-891a-3p
- hsa-miR-664a-3p
- hsa-miR-4438
- hsa-miR-4309
- hsa-miR-664b-3p
- hsa-miR-5693
- hsa-miR-7151-3p
- hsa-miR-3909
- hsa-miR-92a-3p
- hsa-miR-92b-3p
- hsa-miR-1343-3p
- hsa-miR-1264
- hsa-miR-34c-5p
- hsa-miR-504-3p
- hsa-miR-6783-3p
- hsa-miR-218-5p
- hsa-miR-4537
- hsa-miR-203b-3p
- hsa-miR-132-3p
- hsa-miR-5590-5p
- hsa-miR-504-5p
- hsa-miR-150-5p
- hsa-miR-320b
- hsa-miR-1306-5p
- hsa-miR-5696
- hsa-miR-676-3p
- hsa-miR-143-5p
- hsa-miR-6500-3p
- hsa-miR-4659b-5p
- hsa-miR-34a-5p
- hsa-miR-204-5p
- hsa-miR-4659a-5p
- hsa-miR-5698
- hsa-miR-4723-3p
- hsa-miR-211-5p
- hsa-miR-7111-3p
- hsa-miR-6734-3p
- hsa-miR-6817-3p
- hsa-miR-660-3p
- hsa-miR-142-3p
- hsa-miR-32-5p
- hsa-miR-2355-3p
- hsa-miR-16-5p
- hsa-miR-3614-5p
- hsa-miR-1304-3p
- hsa-miR-219a-1-3p
- hsa-miR-4284
- hsa-miR-6746-3p
- hsa-miR-6852-3p
- hsa-miR-499b-5p
- hsa-miR-2277-3p
- hsa-miR-4690-3p
- hsa-miR-215-5p
- hsa-miR-3198
- hsa-miR-320c
- hsa-miR-4635
- hsa-miR-27b-3p
- hsa-miR-5195-3p
- hsa-miR-3660
- hsa-miR-145-5p
- hsa-miR-4526
- hsa-miR-4755-5p
- hsa-miR-3614-3p
- hsa-miR-7158-3p
- hsa-miR-192-5p
- hsa-miR-423-5p
- hsa-miR-4704-3p
- hsa-miR-4638-5p
- hsa-miR-10a-5p
- hsa-miR-769-5p
- hsa-miR-4772-3p
- hsa-miR-4776-3p
- hsa-miR-1307-3p
- hsa-miR-5186
- hsa-miR-623
- hsa-miR-137-3p
